Organism: Homo sapiens
Source: GTRD 20.06 (part 2 of 8)
Method: at least one ChIP-seq meta-cluster of the factor in the promoter, -1000 to +100 bp from the transcription start site

Bound genes, continued:
TBCK, XKR9, PEBP1, RRAGC-DT, TMCO5A, SAP18P1, DNAJC6, RCE1, LOC101929270, LOC100419512, UBFD1, NQO2, ADAMTSL4, KCNJ11, GDPD4, ENSG00000280363, ZNF764, LINC00974, ADCY6-DT, TRIM22, ST8SIA4, CLNS1AP1, KIAA1549, ENSG00000234645, LOC102546299,
WDR19, STRADB, TBC1D32, SMG1P3, MOB2, ACTR10, LINC01427, REEP4, ENSG00000259397, ENSG00000105988, YJU2, PYGM, ENSG00000279918, SMYD1, CCDC107, ENSG00000227946, AL357078.1, MFNG, KLRK1, LOC124900409, GNL3, KLHL6, ENSG00000267652, FRG1BP, EHMT2,
CDK8, RBM47, DNAH10, ACOT7, PMEL, ENSG00000257489, DBR1, ENSG00000240246, ENSG00000235790, ENSG00000227295, GABRA6, CSNK1E, BEX2, KIAA1328, COPS7A, SLC8B1, COL4A3, ELL3, ENSG00000229922, ENSG00000281873, ENSG00000279635, RNU6-1234P, STARD4-AS1, RNU6-862P, NAA25,
SNAPC3, PRMT1, POTEH, ENSG00000266673, RBM27-POU4F3, PLK5, RPL12P37, ACBD4, IDH3A, ADAMTS7P1, RPS10P24, IQCK, RPS15AP29, ENSG00000279425, LARP1, GLIS3, TRAJ45, LINC01815, LINC01441, RPS14, ASF1B, PGLS, AC008572.1, ARRDC1, ENSG00000246851,
SSPOP, ENSG00000283189, TFAP2C, AL592295.4, ENSG00000257900, CDIPTOSP, CXCL6, RTL10, LILRB3, HEXA-AS1, SANBR, AC105180.1, FAM174C, LMOD3, AL031733.2, LRRC42, PEG10, CD72, XRN1, MUC17, AP001496.2, ENSG00000262099, P2RY2, DERL3, LIN54,
FZD3, ENSG00000144455, ENSG00000254853, STAM2, NDUFA10, HIPK1-AS1, UMPS, PITPNA-AS1, RNU6ATAC17P, C9orf78, UQCR10, ENSG00000261431, AL132642.1, EEF1D, FAM225B, NSUN3, AC009097.2, TGFA, MCUB, RPA3, GBX1, HOXD9, RN7SL209P, AC026471.3, BIRC3,
PTPRD-DT, MIR664A, BBS4, ENSG00000217195, LINC01205, FJX1, ENSG00000258017, RPL21P6, PICALM, CDC42SE1, ELFN1-AS1, ENSG00000228175, RNA5SP129, AL139021.1, ADSS2, AP5Z1, RN7SL181P, ANKRD30BL, SGSM3, FBXO31, SMG7, LINC02236, KYAT1, PTGDS, AC012055.2,
ENSG00000254497, ENSG00000226537, C10orf143, LRRN3, TEKT2, LOC101927702, BTNL3, MIEF1, ENSG00000232713, ENSG00000251012, LDHBP3, EEA1, LINC02851, CFAP157, ZNF485, ACVR2A, COX15, ENSG00000278531, STAT3, AC113189.1, ENSG00000236514, PRTN3, BCL2L10, AC004837.3, SUCLG1,
MAVS, LINC03146, MIR597, ENSG00000241673, NSMCE1-DT, LZTFL1, SH2D3A, GNAI2, PDHB, LINC01856, GNLY, SNUPN, FUBP1, GNAI1, AC078883.2, HIRA, ENSG00000257060, CIMIP2B, LINC01315, TM9SF3, USP3, SYCP1, SLC1A2-AS2, AL132857.1, EREG,
PKD1P6-NPIPP1, MAEA, PYM1, SOCS3, VPS51P1, NUSAP1, ZNF205, TMCO4, MEX3B, ASAP2, PMAIP1, TSN, MTG1, ADPRH, ENSG00000239899, ENSG00000279605, TRAPPC4, SCAND3, ENSG00000255182, ENSG00000229249, PDXP, SNAI3-AS1, DPH1, ADSL, MARCHF1,
MRTFA, F2RL2, AVL9, AF111169.2, NT5DC1, ZNF213, LINC00964, HECW2, ENSG00000230003, AC245052.7, TGDS, TRIM47, ENSG00000272525, MIR550B1, ECI2, RN7SL762P, ENSG00000250667, RSPH4A, ENSG00000256950, PLEKHG2, MIR3187, FBH1, OSER1, SLC60A1, KRTAP2-4,
RN7SL338P, GLI4, ADD2, TSNAX, AL451049.1, RNU6-137P, CACNA2D1, MSH5, GOLGA7, DCP1A, SMG1P7, NSA2, LINC01366, WDR7, AC006076.1, ZNF611, HMGXB4, AFG2A, MCHR1, ENSG00000235636, MIR4799, PIK3C2A, GTF2IP12, NUP62CL, NEK11,
ENSG00000228259, CATIP, CENPH, PGRMC2, ATPSCKMT, RN7SL299P, PCGF6, RIC8B, PRKCD, GIT1, ENSG00000141858, C19orf48P, KLF4, ERCC2, ENSG00000257155, KISS1, ENSG00000241456, CAMK2D, ANKRD22, LINC02366, ZP3P1, MIR2467, NUP93, ENSG00000280326, SORCS2,
PIGG, YWHAG, MANEA-DT, RNU1-74P, LAS1L, ENSG00000267552, MUC20, TRAIP, RPS19P2, TANGO6, NPEPPSP1, LOC105373440, ATG9A, PHF11, NTF3, TOM1L2, ANKRD53, FAHD1, ENSG00000205622, ENSG00000237298, PRELID2, LINC00523, ENSG00000244490, ATE1, RPS6KB1,
AC005618.1, GTF2H2C, ENSG00000250929, SAMD14, SDCBP, RPL17P47, MIR219A1, LEPR, LXN, CPT1C, AC084116.2, ENSG00000238279, ENSG00000279475, SLC3A1, MYH16, CDH1, DCBLD1, SLCO3A1, ASIC1, FLJ33534, TIPE2, IL13, MSANTD1, ENSG00000269968, GVQW3,
DTNA, AC079801.1, AC016831.6, UQCRC1, GNL1, SLC46A3, MIR548AJ1, MPHOSPH10, CNIH1, MRPS30, GPR180, SLC38A2, DPPA5, SCRN2, ENSG00000234193, ANKDD1A, SNORA63, C4orf46, HECA, LINC02352, UBE2D1, RPL21P18, CRADD, MAPK7, MYBPC2,
MIR4288, ENSG00000250322, COX6CP5, IL38, TDP1, ITPR1-DT, MYO19, ISOC2, ADAM12, ABHD12B, IKZF5, ENSG00000255234, PLCG1, RNU6-25P, FBXO27, HSPA8P3, YIPF5, ENSG00000228835, METTL15, LOC100422614, PIGX, HIGD1A, ZNF560, NDUFA6, LINC01888,
RNF13, PPAN-P2RY11, PGGT1B, GRM3, RNF214, ZNF879, CCNYL1, TRAPPC2B, OR7E91P, SPC24, MIR6747, ENSG00000258960, AAMDC, AC135371.1, RNF146, SPATA17, METTL5P4, LINC02044, SCAMP1-AS1, WWC1, KIAA2013P1, ENSG00000236146, HDAC10, C10orf88, CHRM3,
ZBED4, Z98884.1, EARS2, AL512604.3, SCGB1D2, ABR, ENSG00000258694, MARK2P5, CDYL2, ENSG00000279406, ENSG00000133808, ENSG00000279243, SCAT8, ELOVL7, ALKBH5, ENSG00000279734, FNDC4, KIAA0513, ATP6V0C, AC102945.1, DESI1, PREP, L34079.3, CC2D1A, CEBPG,
NDRG3, GDAP1, SNORD114-21, ROR2, AC007314.1, SPAG5, ISOC1, MIR5787, GTF2IP15, FILIP1L, PRO1804, BOP1, KCTD10, ENSG00000258675, LINC03016, AL121890.2, GOLGA5, CENPBD1P, SEC24D, LGALS9C, EIF4A1P4, RN7SL83P, MRPS9-AS1, KDM5C, MYCL,
PPP1R14B-AS1, KRT17, GLOD4, SLC25A3, LINC00486, TYMP, AC027288.1, RAD21, ARMC9, TRGV2, COL18A1-AS1, RTRAF, ENSG00000196085, ENSG00000227540, AC107982.3, MAP2, LINC00606, RN7SL459P, ERCC6L2-AS1, NOMO3, LTA4H, NKX2-5, TBP, AC090286.1, BTG3,
ENSG00000248696, AC020978.4, IL24, ENSG00000228903, GRPEL2, RN7SL57P, KIAA0040, ARPP19, AC138761.2, KCNQ3, TPRXL, CCNP, ANKRD40, TM4SF19, HOATZ, KRT18P55, RBSN, ENSG00000236269, ARPC5L, AL031985.3, AC080075.1, IGHV1OR21-1, GLYR1P1, TMEM160, LOC100130612,
ENSG00000260123, HTT-AS, ACTR6, PDPR, ENSG00000224187, IL1A, ST8SIA5-DT, ANO1, ENSG00000271119, KRT6B, ENSG00000271666, ENSG00000267744, TLX2, KHDC4, RNF32-DT, ENSG00000260976, ENSG00000279446, ENSG00000228459, AL355482.1, ENSG00000225442, NCAM1, APCDD1L-DT, ZSCAN32, LINC01179, TDRD9,
TAFA5, LOC100131041, NAPG, PPP1R3E, RNA5SP67, ANGEL2, AL359317.1, GPX4, SBK1, RPAP3, WTAP, ADAMTS7P3, ENSG00000241573, BEST3, SRSF3, LINC02082, ENSG00000271200, NIPSNAP2, AC011491.2, AC110285.6, GLYATL1, LIMS1, NUBPL, CLCNKB, RNA5SP89,
ENSG00000257844, NAGPA, CBX1, LOC101928844, ILKAP, PHACTR2, RNU6-950P, AC126696.1, AL359715.3, TBX6, ENSG00000257359, ZDHHC14, LINC01210, AC003092.1, CADPS2, SNORA47, SQSTM1, MRPS17, ENSG00000255439, CHCHD3, ENSG00000230860, ENSG00000166104, CAP1, RTN4IP1, ENSG00000225720,
CTDSP1, RPS4XP4, GTF2F2, PSMB3, IFI27L1, AL158147.1, GLIPR1L1, RNASEK-C17orf49, FHL1, ZNF143, WDR4, RIGI, PKIA, GATA4, AC079915.1, RNU6ATAC32P, BMPER, CLBA1, LINC02925, TSKU, SMIM12, ENSG00000283430, FRMD3, EPHB3, ENSG00000203709,
ENSG00000177173, ENSG00000264920, RFC1, HDAC7, NPSR1, NLRP6, SPATS2L, GPR75-ASB3, RABGEF1, OR5AZ1P, WDR74, PHIP, LOC124900227, RN7SL292P, ADAP1, ENSG00000229694, TACC2, PRKCZ-DT, SYNCRIP, MIR6813, CRTC2, HGS, MFN2, ENSG00000273345, ENSG00000232633,
TBC1D12, ENSG00000277072, SS18, SEMA3C, OSGEPL1-AS1, LINC01104, KMT2C, PRCC, GDPD5, ENSG00000268669, SLC25A6, HHIP, NSUN5, SLC27A4, IPO7, COL9A2, RPS3, SFT2D3, CNOT3, REXO4, ENSG00000268995, TADA2B, SIDT1, AL121760.1, ENSG00000264860,
MAFK, AGPAT2, RNU6-1313P, SNORA3A, DPP6, ENSG00000253341, ENSG00000224027, MIR153-1, CSTF2T, CIROP, EXTL1, ENSG00000237092, AC051649.1, AC068898.1, ENSG00000255342, CEP20, TMPO, UBE4B, TSPAN2, ARPC1A, ENSG00000213604, CABP7-DT, ELAPOR1, ARAP3, ENSG00000237227,
ARHGEF7-AS2, LINC02596, PPP1R12C, TRPC6P8, RRS1-DT, ENSG00000258091, PTPN3, ODF2L, AC097372.1, AC008543.3, LDLR, CHL1, ZNF787, SERHL, DUBR, ENSG00000234819, MAT2A, DNTTIP2, RAB11FIP3, TCP11L2, CBARP, DSTN, CCDC91, VARS2, NBR1,
HPRT1, PSMD11, RCAN2, ZNF814, DNAAF1, PDP1, PCDHB2, ALS2, DUOXA1, ZZZ3, AP003718.1, CENPE, AC027307.1, SNORD55, HNF1A-AS1, AC124944.1, NOL4, SPARC, TACC3, JMJD7, ENSG00000239969, TDRP, CCDC159, LOC105379311, NCKAP5,
ENSG00000258677, CCDC171, SMIM24, OLMALINC, ATF7IP, CKAP2L, LINC02987, MYH9, ENSG00000249740, AC004584.3, NDC1, ALG1L9P, TLE5, FARSA, ST6GAL1, FANCF, ENSG00000273812, CBX5, AC106820.4, LAMP3, RABGGTA, TRAJ36, CDKAL1, ENSG00000230457, EIF2B2,
PRCD, MGAT5B, SELENON, RNU4ATAC12P, ENSG00000214900, ZNF335, LGI1, ZNF207, VPS41, DENND6B, MIR6809, RN7SKP64, AC022778.1, ABCC12, PLD5, MIR6876, STK25, NUTM1, ENSG00000253552, TMEM80, LINC02572, AC073263.1, AL031668.1, POU4F1, LINC01623,
ZFP36L2, ME1, AC016542.1, ACTL6A, OCLN, RPL5P13, GJB3, PRB3, ENSG00000223741, CD274, ENSG00000145075, RPL19P4, CITED4, GLG1, ZNF575, IGLV7-43, OSBPL3, MYO1B, CLEC3B, GRAMD2B, TRAV2, AC074286.1, TRAV5, ENSG00000275012, STARD13-AS,
NAT1, SLC39A1, EXOC6B, MGAT4A, PAPLN, COL18A1, KDM4B, ENSG00000253605, TMEM237, ANXA3, AC020915.1, SNORD12C, ENSG00000240875, LINC02075, AC131009.3, ABCB8, ENSG00000272562, ACACA, LOC100420386, LOC101928016, CDIN1, AC244517.11, CLASP2, ENSG00000261793, NAP1L5,
CACNB3, KCNQ1, RPL31P51, RDH10, PRUNE2, ENSG00000204121, PLAG1P1, SPAG7, SEMA7A, RNA5SP498, PLEKHF1, HINT1, STEAP2, KLHL42, AC005288.1, CSF1, AC025437.1, SLC22A8, AC002558.2, GPSM2, AL161937.1, ABRA, ENSG00000234814, ENSG00000230886, BICD1,
DDB2, ENSG00000212717, REEP3, MLLT10, KLK2, PGPEP1L, RNA5SP198, AIG1P1, MIR4684, SCAMP4, LEF1-AS1, RPL19P13, LOC101927259, ENSG00000262777, NCBP2, NDOR1, MFSD12, ZNRF3, ALDH6A1, GOLIM4, ZACN, ENSG00000241282, SCARNA17, GRB10, UNC119B,
ENSG00000271100, ENSG00000281781, LOC122526780, AL592146.1, RBMS3-AS2, ENSG00000213925, FAM135A, STC1, ZNF664, ARHGAP12, GCOM1, RPS20P29, AC091819.2, AL136141.1, AC003087.1, IMPA2, LYNX1, AC005332.3, ZBTB9, SPACDR, RSAD2, ENSG00000258125, NCBP2AS2, TSLIG3C, ZDHHC4,
IAPP, ENSG00000280426, MIR6797, ANAPC1, IL20, MYDGF, ZNF222, ENSG00000251516, ENSG00000252410, XKR6, LOC100128548, ENSG00000271714, AL157871.5, ENSG00000250105, ENSG00000183055, RAB3GAP2, MRPL53, CNBD2, FTH1, KCNJ5-AS1, ENSG00000258964, LOC100133127, RNU4-62P, ENSG00000268869, RPL35AP14,
PRR12, ENSG00000280152, YTHDF3P1, ENSG00000279528, ATP13A4, LPCAT3, BCORP1, MEMO1, AL138966.2, PHRF1, TSEN2, AC064801.1, AC027804.1, TYW2, TCEAL9P1, FOXJ1, EFNA5, COMMD9, CHMP2B, VAV3, ENSG00000225216, ENSG00000220370, IREB2, GPR143YP, C9orf72,
LRRN4CL, MAPK14, RN7SL329P, ENSG00000229442, AC016700.3, CHERP, SLC38A5, RNA5SP93, DELEC1, ENSG00000273654, RPL9P24, MIR4674, HILPDA, PEG3, CPLANE1, ENSG00000259424, ARHGAP9, SINHCAF, NAT9, SLC38A1, RN7SL230P, AC125494.1, ENSG00000187172, LINC02955, AP002768.1,
SYNE1, FBXL17, CHAD, PPIAP45, AL392172.1, MCM3AP, P4HA1, ENSG00000259054, BATF3, LINC01409, ENSG00000203647, TMEM18, PRAP1, DISC1-IT1, POLI, ACTG1P22, SORT1, ENSG00000219666, ZNF747, MTCL1, DNASE1L3, YIPF3, ENSG00000237631, P4HB, FKBP4P6,
CCDC142, RPL34P28, SUPV3L1, AKT2, MISFA, RPL7L1P2, POLR3G, PRDM15, MOB3A, DNAJC5, ENSG00000272384, FIG4, PHTF1, NSMF, KRT16P6, GLUD2, IFT54, SOCS5P4, NELL2, TMEM253, AP001652.1, ABCC1, AL121782.1, AL031651.1, ENSG00000215586,
ENSG00000111780, HIST1H3B, ENSG00000201423, SLC35G2, ENSG00000246323, KRTAP9-1, GTF2E1, ENSG00000258740, AC084706.1, GNAL, RAB6B, IFI16, LOC105374796, ENSG00000269533, ENSG00000254706, HMGB3P10, KIRREL1, MGST1, SLC1A1, TMEM248, ZPLD1, ZNF326, ELK4, ENSG00000271784, STK40,
ENSG00000279885, AC068385.1, LAMC1, SLC34A2, YPEL1, ENSG00000216775, AP001432.1, SLC35B2, CARMIL3, PEX11A, ZNF598, MARS1, KCMF1, ENSG00000279198, AL451042.1, AC005614.1, ALDH1A3-AS1, YWHAEP7, OAF, ACTR2, RPL17P29, ANKAR, TBC1D22B, MRPS23, KLHDC1,
AL162274.1, CARNS1, ENSG00000258679, DCAF10, PLSCR3, MAFA-AS1, ENSG00000253981, ENSG00000261054, NDUFC1, BRD1, AC034223.1, MTIF3, TAF15, SGSM2, RBM42, DNAH9, ZNF213-AS1, OR13J1, AC092490.2, ENSG00000253456, FANK1, ENPP4, INKA1, SYT1, ENSG00000283312,
TNIK, LOC93429, CHAC2, FSIP1, TCP11, ENSG00000255921, RNU2-42P, ENSG00000256913, FXYD6, ENSG00000273356, SNORD96A, RAB31, ZNF559, ATG16L1, AL049648.1, TGFBRAP1, RNU6-1132P, ENSG00000267582, INPP5B, ENSG00000280137, CYP1B1-AS1, ENSG00000230618, CAAP1, OTX2P2, NTAN1P2,
PAIP1, STXBP3, CDPF1, DCTPP1, AL049780.2, GALT, AC051619.8, CREBZF, MAML1, HERC2, NAXEP1, CNTNAP2, TLCD2, AC005546.1, RNU6-681P, C10orf95-AS1, CRABP2, MYORG, C6orf132, NOL11, GNB4, TEX55, AL008718.2, ZMYM3, GLB1,
TP53BP2, PANK1-AS1, ENSG00000226803, AC011284.1, LOC105371006, ENSG00000254886, ENSG00000258665, PPP1CB, AKR1E2, SLC39A6, INTS6, ZNF343, ENSG00000234595, H1-3, RNF139-DT, LCN12, EPHA7, HSD17B6, AL356756.1, HGFAC, LOC124900524, ENSG00000279082, ENSG00000241622, ENTREP2, ENSG00000278638,
TNNI1, RMI1, LY6G5C, TRIM75, DDIAS, SLC41A1, VPS13B-DT, GEM, ENSG00000272277, MFAP2, AIF1L, RN7SL531P, AL157400.5, ENSG00000278041, ARL6, OR7E25P, TMEM135, PTK7, SAR1A, AL355472.2, PKD1L1, VAMP5, HLCS, LINC02901, ENSG00000259609,
PLEKHS1, DNAJC7, AL590714.1, ZBTB4, ENSG00000279758, C5orf46, ENSG00000259235, MYPOP, ALKBH6, CAB39, RSPH6A, ENSG00000255268, FST, UFM1, CCDC40, SPPL3, FGFBP3-AS1, DCAF7, NUDCD2, ENSG00000163156, PCYT1A, C12orf75-AS1, ADRA1D, PPIB, TNPO1,
PPP3CC, GNAS, ZXDC, SLC18A3, LINC02897, RN7SL703P, SMIM29, ENSG00000231032, LINC01972, ALDH1A2, LRRC51, PSEN1, EOLA1, DCLK2, CASQ1, DEFA5, PHF3, ENSG00000225506, DNAJC4, PPIE, ANK1, TPTE2-AS1, HELB, CAV2, RN7SL788P,
AC007599.2, AC097065.2, NRXN2, TSNAX-DT, NPAS3, MIR7106, SNORD36A, ENSG00000233275, SACK1C, AL359397.2, PCTP, FAM111A, MED14, AC015923.1, DEFB129, ENSG00000250039, MTNAP1, ELAVL2, NMNAT2, BMS1P1, ENSG00000218757, PSTPIP2, CDC34, MICAL1, CMTM4,
NIPSNAP1, PRKCB, ENSG00000227054, AP3D1, BGLAP, GPNMB, ENSG00000217718, OR6Q1, KPNA3, FANCI, ABTB1, NEB, COIL, MREG, CFAP57, ENSG00000283533, TJP2, ZMAT3, GALNT17, NPY1R, NPR3, FAM197Y6, ENSG00000214145, EPM2A-DT, S1PR5,
DYDC2, SNHG12, H3C6, GPC1-AS1, OTUD5, ANKMY1, FCSK, ADCK1, UTRN, LINC00671, RNU6-700P, SLC75A1, STX6, NOL3, TMEM126B, NOAZFP, CENPN, BEGAIN, SPRING1, CALM3, CGGBP1, ENSG00000242552, HSD11B1, AC004803.1, SYT6,
NEURL4, LOC105369147, HTR7P1, AC011500.3, ZNF425, UBE2A, CYP2U1, CHD7, ENSG00000248528, ADAM23, AC004461.2, ENSAP1, MAPK13, COA8, MT-TH, VMP1, DDX50, ZNF286A, STT3A, COL6A4P1, ANK3, ENSG00000254453, ZBTB5, OXTR, ENSG00000216378,
ENSG00000197943, PROM1, BST2, FABP5, C1orf53, ENSG00000248208, AL161782.1, ENY2, KIAA0319L, SIL1, TMEM217, LOC100287539, RPL21, BAIAP2-DT, SLC25A23, NAMPT-AS1, TMEM246-AS1, SYNGR2, AUNIP, ENSG00000231294, ENSG00000275609, BOLL, ZNG1E, STOX2, MTHFD2,
UQCR11, TUBGCP2, ZBTB7A, RPL32P3, ENSG00000223458, FAM111A-DT, KCNS3, VILL, CNOT11, ANAPC2, SLC7A4, ENSG00000225806, MACROD2-AS1, RAB3IP, EIF2B3, ENSG00000240122, UQCC2, SIPA1L3, REPS2, ENSG00000229886, ITGAV, RNU6-396P, ENSG00000231916, LINC02210, ENSG00000270889,
MRFAP1, C2orf72, MDS2, FUS, ENSG00000145979, ENSG00000223745, MT1X, ATP5F1D, OCM2, ENSG00000271318, AC004895.1, UBE2Q1, ENSG00000254027, ENSG00000270322, BLM, LRBA, KBTBD11-AS1, SCFD2, ENSG00000258086, ENSG00000149557, MBOAT2, LOC101927513, SMIM22, BCDIN3D, LATS1,
AL138831.2, COL14A1, TFPI2, ENSG00000275146, GLTC1, URAHP, SKAP1, MRTFB, IDH3G, AC026523.1, MCM8, OGFOD1, FBXL16, HK2, POLR1B, AC074011.1, CACYBPP3, ECD, BRD9, BNIP3P10, ZFAND3, CCNYL2, PPBPP1, ACP6, AC100827.4,
RNU6-1143P, MKNK2, RPS13P8, SAC3D1, ENSG00000263345, CTU2, ZC3H15, HOXC6, RNA5SP85, AC073651.1, RPL21P125, IPO5, C10orf55, C1QTNF5, GGTA1, RNU7-28P, PSMD14-DT, TMEM184B-AS1, LINC01257, JAZF1, SLC12A7, RBM27, ENSG00000227537, LINC02410, ENSG00000223565,
LINC02902, SUMO2P14, XDH, SLC25A14, AC016747.3, INPP5E, OR5J7P, CDK2, ACBD7, RHPN2, ENSG00000259580, QRICH1, KCND3, SMARCD3, TMEM250, MYADM, MYCBP, FHIP1B, ENSG00000183514, STUB1, LINC02693, OTULINL, CKB, ENSG00000214880, DRICH1,
GABRB2, ARID3B, MIIP, SLC16A7, RPL17P26, USH2A, ENSG00000272172, CTNS, PIGV, AC139795.2, SPTA1, KCTD5, ENSG00000241547, SMIM1, SNRPGP12, PDC-AS1, ZFAND1, TP53TG5, LINC01356, ERBIN, COQ8A, TXNRD2, TIGD4, CENPQ, LINC02545,
ENSG00000236312, GJB2, AC048341.2, GANC, C9orf43, AK2, S100A3, SPPL2B, PCBP1-AS1, FMN1, ENSG00000233632, ACLY, AARSD1, LOC110467522, LINC02122, ZEB2P1, YAP1, TRIM56, PTPA, ACTN3, SHF, FTX, AC010519.1, ARFGEF1, AC009961.1,
ABHD16A, TMEM150C, ENSG00000269388, NACC1, ENSG00000279091, TRIM62, RPLP2P4, SLC7A11, CAMSAP1, RIT2, ZNF556, MIR3190, ZCCHC9, SH3TC2, GK5, POLR3E, APIP, ENSG00000279310, ZNF444, ENSG00000251131, ZNF251, TRGJP, UTP3, ZNF750, AC007834.1,
RBMS1, SMARCD1, MRGPRX1, ENSG00000255432, LINC01451, UXT, MAP9, MCM4, FAM167B, DUX4L37, IKBKG, OR51A8P, ZMAT1, BABAM1, GRID2IP, ENSG00000254952, HDHD3, ZBTB17, MIR8077, PRR7, LOC105373888, AP000936.1, MIR4711, RAPGEF3, TNFAIP1,
BCL9L, USP19, H2BC18, DHDDS, CNOT9, ENSG00000233008, MFSD11, LOC283299, GLIPR2, RPL39L, RNA5SP499, POU3F1, AMMECR1, AC017076.1, ENSG00000242324, RAMACL, MIR8055, NFE2L3, AC138466.3, ENSG00000269130, COL9A3, AL137027.1, OCIAD2, CDA, AC092718.4,
RPS16, FBXO34, IRAG1, ATIC, SLC30A8, BCL9, CTBP1, TULP1, METRNL, IRX4-DT, IGF2BP1, DPY30, ALDH1A3, SEC22C, KLHDC2, AL139287.1, IL5, ENSG00000230866, SH3KBP1, EIF2AK4, AF111169.1, NAGS, ENSG00000279407, CFAP77, CHRNA1,
ZNF155, GFPT1, ENSG00000188185, NOP58, AC006141.1, UBN1, AC007881.3, MARCHF11-AS1, TLCD1, KLC1, WNK1, XRN2, SPRYD7, SNORD116-21, AC022034.4, TRPC6P10, TMEM168, CCDC172, H3P18, EPB41L3, FALEC, ABCA5, RLN1, ZNF548, ENSG00000282306,
AC008494.3, TOMM5, NDRG1, LRRC24, ENSG00000255145, BLTP3B, PAPOLA, NKX2-1, AL450306.1, WASF2, ZNF250, ENSG00000253921, SRC, NFKB2, ENSG00000267699, NAE1, RHCE, ENSG00000246982, ENSG00000269549, C8orf74, PIR, ENSG00000279742, ENSG00000253217, AL139424.1, DSE,
LINC00165, UQCRB, LOXL3, TNNT3, UPP1, SBNO2, TMEM150A, COG4, C1orf94, ENSG00000250654, ENSG00000234521, M6PR, SNHG25, PFDN4, EXOC5P1, UQCRC2, AREG, ZNF439, SH3BGRL3, SLFN12, ZNF483, ENSG00000224448, LOC124903916, OR5AU1, MIR8089,
RBM12B-DT, ENSG00000228917, TMEM161B-DT, IPO13, AL009181.1, ENSG00000230658, SURF2, LURAP1, ENSG00000240535, AC126323.5, CDIP1, ELOA, JAGN1, ERAP1, POLB, PSG6, AL512310.9, EXOG, MTAP, AC005840.2, ARRDC3-AS1, ENSG00000278952, RN7SKP85, IFITM2, MAF1,
KRT6C, PARG, SNAP23, CYTIP, LINC01639, FASN, ERP44, AP003419.2, ENSG00000224786, TPTEP1, COL7A1, TDP2, ATP2C2, FXYD1, ENSG00000231124, TMEM50A, SLC3A2, MOCOS, ZNF740, ENSG00000197099, MIR4661, SHE, ENSG00000257078, GSTO1, MIR3162,
GPR199P, OR5W1P, ENSG00000255050, XBP1, CROCCP2, SDHC, BX322557.1, ELP5, RGS4, ENSG00000261317, ENSG00000258608, MIR1972-1, ACER2, MPRIP, ENSG00000237854, PRR14, LANCL2, ENSG00000267145, SLC17A3, ENSG00000188459, RAB37, AC009988.1, ENSG00000227018, SC5D, LUC7L3,
ZDHHC8BP, ENSG00000260093, IKBKB-DT, MIR642B, THOC2, HDAC4, MIR6076, KALRN, PPME1, ENSG00000279019, COL26A1, OR52N4, ARL2BP, RIBC1, AL161638.2, HPS3, LINC00467, TWNK, LOC100421074, ENSG00000228201, RBFA, ENSG00000223635, ENSG00000235214, CCT5, LONP1,
CYP26A1, NRBF2, STRN4, AP000781.1, ENSG00000244062, LOC124904715, ATP5PF, RPL10P1, CHROMR, FAIM, CPLX1, ENSG00000220378, CCDC90B, MIR4999, FRMD6-AS1, IL21R-AS1, SNX21, TSTD1, C2CD2, TPD52L2, MIR181A2, RPL18AP5, SAMD10, MIR762HG, ZNF184,
AC022364.1, CDCA2, MAPKAP1, IGFL4, H2BC3, ENSG00000235166, DIAPH1, DEPDC1B, REPIN1, ENSG00000243300, LOC124900343, AC079313.2, LRRC9, AC007950.2, SLC7A1, STIM1-AS1, AC092119.3, PIDD1, IMMT, LTV1, PAFAH1B2P2, PHLDB3, WDR82, DDX21, ENSG00000275110,
AC079209.2, ENSG00000267408, AGMO, RBM26-AS1, ENSG00000226670, CDC20-DT, CYP51A1-AS1, ENTPD4, DNAJC27-AS1, AC020611.2, RBM14, GALNT9, TRNT1, CDK4, ZNF114, POLR3C, PRELID3A, SCAND1, ARRDC3, ENSG00000217801, AC009560.1, AC074344.2, AL513314.2, LINC01933, RFK,
MSANTD3, PIGBOS1, ENSG00000232857, DNAH3, CEACAM16-AS1, MEIS2, SEMA5B, LSM7, ESF1, RNU7-53P, OSER1-DT, LRRC20, ENSG00000248999, SLC48A1, Metazoa_SRP, DYRK3, S100A7P1, RCC2P4, GABRA2, PLAAT3, ENSG00000234061, MAGI3, DHX8, ENSG00000183308, CASP4LP,
CYP1D1P, CCDC9, SLFN11, MAN2B1, TENM4, DYNC2I2, LOC124904984, ALG10B, DYSF, RAB40C, INSIG1, BICD2, ZDHHC9, SOWAHA, APOH, BEND3, OSTF1, KIF11, ZBTB49, COL11A1, PNMA8C, YWHAQ, CACNB4, TTPAL, ENSG00000281282,
GIN1, PCIF1, COX6C, ZDHHC21, ENSG00000251535, MFSD6, LOC105373953, ENSG00000281655, MIR2278, ADAMTSL3, FOXK1, PPA2, NANS, HECTD1, ENSG00000253549, WLS, ZHX1, ENSG00000279995, HSPB2, SLC60A2-DT, MYEOV, TMEM219, CD27-AS1, TCF7, SCUBE2,
OSBPL1A, TAF8, TST, CFL1P1, IGF2BP2, CHRNB1, AC005342.1, KDM7A, RSL1D1, FAN1, TFIP11, PLEK2, RN7SL568P, DMXL1, FAM86B1, ZNF780A, ITPK1, MCUR1, TEX2, MEOX1, ENSG00000224829, PCDHGA2, KIF19, MIR4500HG, COX10,
SCYL2, INMT-MINDY4, PHKA2, ENSG00000279718, SUOX, AC139100.1, MSGN1, CDK14, LINC02659, DSCR8, LBX1, ENSG00000234922, LINC01215, USF2, PLAC9, ANKRD31, DCP1B, ZCCHC8, FIS1, TPGS2, AC099314.1, EBPL, TXNDC9, HECW1, TP63,
PIRAT1, MIR4668, LOH12CR2, COQ9, ENSG00000227710, NOS2P4, FLYWCH2, IGF2-AS, KDSR, AC007327.2, DNM1L, ALG3, DNMBP-AS1, HEY2, SEMA4C, ARL5AP3, ENSG00000235351, LSM4, ENSG00000227836, CGB7, GSS, STRADA, PPIL4, RPS3P1, ENSG00000244717,
RPL4P4, SLC26A6, ENSG00000248444, ENSG00000226364, ENSG00000279035, LEPROTL1, MRPL22, AC040934.1, GJC2, MSI1, GPR33, AC025754.1, TARS2, N4BP2, ENSG00000215067, AC093152.1, NDEL1, ENSG00000178503, AMPD2, TMEM134, AC132872.3, ZNF224, ADAMTS17, PPP1R12A-AS1, ENSG00000228687,
CFAP410, KRT20, ZNF124, AGBL2, SIGLECL1, CASP9, SPTBN4, TTLL13, CELA3B, MIR7111, ENSG00000251405, PKD1, AC127024.5, SYNE2, ENSG00000283197, CD86, ENSG00000275437, MRC2, PTP4A1, MZT2B, SLC5A4-AS1, SCG3, RAD9B, ZFP28, LOC124903031,
SNORA33, UNC5B-AS1, FDFT1, PYCARD, TPRG1L, C1orf54, ENSG00000214999, RNU6-885P, BIRC5, CENATAC, LYPLAL1-DT, ENSG00000218018, ENSG00000265136, RNA5SP119, SAXO5, NUDT9, KCNK4, ENSG00000237008, AL683887.1, PRR22, LOC102724877, MAPK6, RPS6KA2, UTY, MIR4513,
AC084876.1, TMEM242, RNY3, ANP32E, GAN, RAET1E, CLEC4F, PWWP3A, ENSG00000229204, SCN5A, LRRC36, HELZ2, EML2, DYRK1B, WDR90, SLC35A1, QKI, WRNIP1, NCOA6, PLIN5, MRPL57P6, RPL7AP75, CLDN23, TMEM116, OTUD4,
ARHGAP29-AS1, OTP, ENSG00000272146, METTL22, MIR151A, RN7SL303P, HSPA6, DCP2, PURA, CORO7, AKIRIN1, ENSG00000280890, MISP3, PLPPR5, SORBS2, ALDH1A1, PAIP2, EMBP1, POMC, SARM1, ZNF524, ABCF3, LACC1, ZNF821, RCN2,
AL356441.1, ENSG00000271335, ENSG00000240197, ENSG00000277602, KCNQ1DN, RPL21P29, PLA2G4E-AS1, SSTR5, BORCS8, CD2AP, ENSG00000260778, SNAP91, ENSG00000278009, TOP1MT, PCGF2, LOC124900321, PDE8B, LOXL2, ENSG00000274397, PRKACA, DOCK5, ENSG00000226636, CCKBR, SNCG, IFFO1,
MX1, LCORL, ENSG00000230212, ACOT4, RNU7-74P, NUP43, TRAPPC10, TMED5, DACT3-AS1, AC106739.1, ENSG00000224662, ENSG00000248050, AC106900.1, AL157392.3, SHC1, RNA5SP127, DCTN5, CSNK1A1L, PLEKHH2, ENSG00000255838, PLCG1-AS1, SH3GLB1, B3GNT2, ZNF833P, PHOSPHO2,
FAM86DP, RNU6-216P, MIR5680, AC023310.4, RIMOC1, B3GLCT, CCDC102B, AC093904.1, TPT1, RB1CC1, LINC00578, IMMP1LP3, LITAF, AC005625.1, LRRC57, PRR25, LHPP, EMC1, RPL30P9, CFAP99, ENSG00000238041, LOC100506235, NR3C1, DDAH2, AC024619.2,
BTAF1, ZNF555, ENSG00000228638, CT62, BROX, IGLV5-48, AC007686.3, ZNF318, AC243585.2, OAS3, PALM2, LHX1, COL4A2, ENSG00000243094, TRIM23, LOC124900452, NEFH, PPP1R3G, TBC1D10B, ALDOC, TNK2, AL118508.2, HS3ST3B1, IL17RC, CADM1,
FAM174A-DT, COLQ, ENSG00000271018, MT-TM, ENSG00000273796, CACNA1C-AS4, LYRM2, DRAM1, CDKL1, RPS29P20, AQP12A, STARD4, CORO2B, COL4A2-AS2, MIR218-1, MED23, SEPTIN6, HDGFL3, VSTM2A-OT1, LARP4B, ENSG00000266865, LINC02688, DDX41, H4C2, UNC80,
GSDME, SNORD93, AC008622.2, RASAL2, DAB2IP, BCL7A, AMDHD2, MIR483, MIR6081, MPP4, PPID, AADACL3, HCG20, CREB1, ENSG00000258955, AC027088.2, TRAJ7, RHEB, AC074135.2, LOC124903629, ENSG00000220871, ZNF354C, ENSG00000275634, ENSG00000249301, PAXBP1,
ZNF543, CHCHD4P1, ENSG00000249264, ZFAND4, ARL3, FNTB, OTOAP1, KCNK9, PAFAH2, CISH, ENSG00000218586, BAX, BPNT2, EMX2OS, DSEL, ENSG00000279306, CSE1L, ENSG00000182621, LOC124904917, RPS28P5, NOP2, AGFG2, LINC03014, ENSG00000224584, TRIM44,
KIAA1217, FBXO25, PCBP1, NFATC3, TUBB3, ENSG00000228144, ENSG00000248652, LOC124900295, AKAP6, LUCAT1, DDC, CDC42EP1, SLC8A1, ENSG00000223734, GOPC, ENSG00000253477, RNY1P1, MIR7151, ENSG00000230204, AC068580.1, ENSG00000271118, AC012615.1, SDHAP1, ENSG00000244753, SIRPB2,
GPATCH4, ENSG00000237552, OXR1, SPTLC3, GGCT, RPL32P30, GNAI3, ZNF789, KCNV1, PRKAB1-AS1, MTHFD2L, NPDC1, SNORA50C, MYHAS, ANXA1, UTP25, AC027243.2, BDH1, CKAP4, LINGO1-AS1, ENSG00000237620, ALG2, AC044839.3, CD47, AK3,
KLHL36, GTPBP4, CCL20, NEMP2, LOC101928188, S100A10, MFAP5, RNU6-1013P, ENSG00000269110, KCNJ4, HOXD3, TJP1, IDH1, MCFD2, DIO1, GLRA1, ZNF28, AP005482.2, FAM167A-AS1, IRF3, AC005019.2, LINC01291, DTWD2, TRMT6, ZMYM6,
SLC33A2, CBLB, DHCR7-DT, CSNK1G1, ENSG00000283251, DUSP26, ALDH1L1-AS1, GOLGA2P5, AL035658.1, CSTF3-DT, KHSRPP1, PSMG1, KRT18P14, MIR3646, EPCIP-AS1, ENSG00000226666, PLA2G6, MRFAP1L1, ENSG00000276670, SZT2-AS1, C9, HINT2, PDP2, MIR4754, ALAS2,
ZNF785, ZNF395, DGCR5, GTF2IP5, CFAP73, ENSG00000283563, RSPH3, CATSPER2P1, ENSG00000268758, ACSL6, ENSG00000265316, DGUOK, ENSG00000279862, PCSK4, ENSG00000254893, EXOC3L4, VWC2, FOXO1, PDZD9, NUP107, TFPI, GPAM, OR4A18P, LRRK2, LTBP4,
ZDHHC11B, ENSG00000227307, EFHC1, AC012313.9, RANBP9, UBXN6, ENSG00000280214, ENSG00000253639, NPHP4, CENPX, ENSG00000248702, LINC02762, ZNF585B, RPTOR, PRH1-PRR4, PET100, BTBD9, KAT5, SIT1, DNAJC9-AS1, KIAA1143P2, RGS16, ARSFP1, TENM2, LOC105370769,
FAM234A, PDS5A, ENSG00000227745, CD46, ENSG00000255121, MIR3678, C8orf76, MRPL14, TIGAR, ZNF761, RAMAC, CREM, PPP4C, SPTY2D1, ANKRD23, SART1, LPCAT4, ENSG00000215838, ZBTB26, CHD3, MIR3178, LINC01720, NTAN1, UBE3B, ENSG00000253047

Factor: SNAI2 (snail family transcriptional repressor 2)
